# orofacial cleft 6, susceptibility to

Organism: Homo sapiens
Source: GenCC gene-disease validity submissions

Genes (1):
- IRF6 (interferon regulatory factor 6): limited (unknown, Labcorp Genetics (formerly Invitae)) PMID:28361103

Identifier: MONDO:0012141
